RUNX1 (RUNX family transcription factor 1) (part 3 of 9)
Homo sapiens, UniBind robust binding sites

Method: ChIP-seq peaks with a well-placed motif match, within 1000 bases of a transcription start site; from most of the collection's experiments

Genes with a site, most supported first, continued:
ADGRG5, ENSG00000260828, RNU6-1110P, SETD6, ENSG00000289004, BEAN1-AS1, AC044802.2, FHOD1, PLEKHG4, TSNAXIP1, RANBP10, PSMB10, ENSG00000289618, ZFHX3-AS1, LINC01572, AC009053.2, PDPR2P, WWOX, BANP, AC092120.1, ENSG00000289388, HASPIN, ZNF594, ASGR2, NEURL4,
WRAP53, TP53, MYH10, UBB, LINC02090, AC115989.1, TMEM11, TMEM11-DT, BLTP2, TLCD1, AC010761.2, TRAF4, ENSG00000263709, AC104564.4, AC011840.3, ENSG00000279431, TEFM, ZNF207, MIR632, CCT6B, ZNF830, CCL3L3, AC006449.6, CDC6, SMARCE1,
AC073508.3, RPL27, VAT1, LOC124904138, MAPT, GOSR2, ENSG00000261886, ENSG00000262633, ENSG00000262879, CBX1, PHOSPHO1, AC091180.3, NGFR, AC006487.2, ENSG00000204584, LRRC59, NME2, NOG, ENSG00000280233, SRSF1, ENSG00000266086, ENSG00000279069, ENSG00000286788, MIR142HG, GDPD1,
YPEL2, ENSG00000278863, STRADA, ICAM2, RGS9, AMZ2, ARSG, AC097641.2, RPL38, GPRC5C, MIF4GD, SLC25A19, MIR6785, CASKIN2, TSEN54, ERLN, EXOC7, MXRA7, AC005837.4, TMC8, BIRC5, TBC1D16, EIF4A3, ENSG00000279259, NOTUM,
DUS1L, LPIN2, ZBTB14, AC090912.1, MIR4741, RNF138, ENSG00000265008, INO80C, ENSG00000267140, ENSG00000289891, AC068688.1, DYM-AS1, SKA1, SEC11C, ZCCHC2, VPS4B, RTTN, LOC105372180, ENSG00000280205, ENSG00000267751, PWWP3A, ENSG00000248015, RPS15, TCF3, CSNK1G2,
ENSG00000252408, MATK, PLIN3, KDM4B, SAFB2, SAFB, ENSG00000214347, PNPLA6, RETN, ELAVL1, MARCHF2, EIF3G, CDC37, MIR1181, CDKN2D, QTRT1, AC011472.3, ACP5, ENSG00000230310, ENSG00000267417, ZNF333, CYP4F3, RAB8A, MRPL34, ENSG00000273654,
MAST3, PIK3R2, ENSG00000268173, JUND, MIR3188, FKBP8, ZNF253, ZNF43, NUDT19, ENSG00000267475, ENSG00000289378, AC008738.1, CEBPG, GRAMD1A, USF2, ZNF566, ZNF566-AS1, AC092295.1, ZNF260, ENSG00000291239, ZNF585A, ZNF527, ZNF570, ZNF569, MAP4K1,
EIF3K, SIRT2, NFKBIB, SARS2, MRPS12, PAF1, MED29, ENSG00000291312, NUMBL, AC243960.3, ENSG00000289298, CD79A, RABAC1, ZNF428, SMG9, ZNF283, ZNF180, ENSG00000267348, EXOC3L2, ERCC1, FOSB, VASP, SIX5, CARD8, LMTK3,
BCAT2, PIH1D1, ALDH16A1, NUP62, CTU1, ENSG00000267990, ENSG00000269388, LINC01530, RPL9P33, ZNF331, PRPF31, TFPT, ENSG00000224579, LENG8-AS1, ENSG00000267265, ZNF581, ZNF582, ZNF582-DT, ZNF773, ZNF324B, RPS7, LOC124907726, ROCK2, HS1BP3, PFN4,
SLC5A6, ATRAID, IFT172, PPP1CB, LOC100505774, BIRC6, RASGRP3, RMDN2, ATL2, OXER1, ENSG00000273269, ERLEC1, ENSG00000115239, CFAP36, USP34, USP34-DT, XPO1, LOC107985767, ENSG00000289855, ENSG00000273763, VTRNA2-2P, PNO1, DNAAF10, SMYD5, ENSG00000204872,
AC073263.2, CD8A, ENSG00000288960, TMEM127, CIAO1, AC021188.1, COX5B, TMEM131, ZC3H6, IWS1, CXCR4, CCDC148, FKBP7, ENSG00000234663, MYO1B, MYO1B-AS1, SLC39A10, HECW2-AS1, NOP58, KLF7, MIR7845, FZD5, RPL37A, RPL37A-DT, STK16,
GLB1L, RHBDD1, ENSG00000290086, FBXO36, COPS7B, ENSG00000289556, SOX12, CSNK2A1, PTPRA, AP5S1, ANKEF1, LINC00652, LCDR, NAA20, GINS1, NANP, ZNF337-AS1, TM9SF4, CDK5RAP1, ENSG00000288878, MMP24OS, NORAD, RAB5IF, SRSF6, ENSG00000288000,
ZSWIM1, SLC35H1, LOC124904917, LOC100131496, RBM38, ENSG00000218018, CTSZ, AL121845.4, UCKL1, ENSG00000233236, MRPL39, ADAMTS5, ENSG00000238220, IFNGR2, ENSG00000289939, ITSN1, CRYZL1, CLDN14-AS1, ENSG00000289221, AP001432.1, DYRK1A, UMODL1, WDR4, AP001046.1, LINC01679,
ENSG00000289546, ITGB2-AS1, AP001469.3, HDHD5, HDHD5-AS1, MIR3198-1, CLTCL1, MED15, THAP7, THAP7-AS1, TCN2, MYH9-DT, MFNG, MICALL1, CBX6, SACK1F, L3MBTL2, ENSG00000184068, RRP7A, TTLL1, ALG12, CRELD2, SELENOO, TRABD-AS1, NCAPH2,
LMF2, AC000050.1, RNU6-409P, VGLL4, EAF1, METTL6, AC090953.2, UBE2E1, RARB, GADL1, LRRFIP2, WDR48, SCN11A, TTC21A, ZNF852, SETD2, ENSG00000227398, SCAP, UQCRC1, PRKAR2A, PRKAR2A-AS1, P4HTM, LOC124909376, GPX1, RHOA,
TCTA, ENSG00000290318, MST1, RBM5, DCAF1, ABHD14A-ACY1, ABHD14A, RPL29, DUSP7, POC1A, RFT1, ARHGEF3, CHMP2B, SENP7, PCNP, BTLA, CD200R1, AC108693.2, PDIA5, SEC22A, LINC02014, TOPBP1, ENSG00000291042, AC117383.1, ATR,
CPA3, GYG1, SERP1, EIF2A, SETP11, MBNL1-AS1, LEKR1, LINC00881, MFSD1, AC080013.5, KPNA4, KRT8P12, PPM1L, LRRIQ4, LRRC34, EIF5A2, FNDC3B, ZMAT3, NDUFB5, MRPL47, ENSG00000288698, TTC14, TTC14-DT, KLHL24, ALG3,
EEF1AKMT4, EEF1AKMT4-ECE2, EIF4A2, AC112907.3, XXYLT1, PAK2, SENP5, ENSG00000289446, NCBP2, NCBP2AS2, LRCH3, FGFRL1, CTBP1, TACC3, SLC75A1, MSANTD1, TBC1D14, ACOX3, STIM2, ENSG00000205794, SRD5A3-AS1, CLOCK, ENSG00000272969, REST, EPHA5,
EPHA5-AS1, SULT1B1, CXCL8, RCHY1, THAP6, PRDM8, GPAT3, C4orf36, KLHL8, MMRN1, DNAJB14, CYP2U1-AS1, NEUROG2-AS1, ARLN, CCNA2, LOC124900775, PLK4, NOCT, CLGN, INPP4B, TMEM184C, ENSG00000251298, PRMT9, DCLK2, FBXW7,
MIR4453HG, MIR4453, TMEM154, ENSG00000288637, APELA, DDX60, RPL5P11, IRF2, IRF2-DT, AC099343.4, PRIMPOL, UFSP2, CFAP96, GOLPH3, ENSG00000272086, AMACR, ENSG00000289791, OXCT1, ENSG00000248668, AC008875.3, ENSG00000251131, ENSG00000188850, PARP8, ENSG00000289056, ARL15,
ENSG00000288957, GZMOP, GPBP1, ENSG00000289152, ENSG00000288643, ENC1, NSA2, GFM2, POC5, SCAMP1, SCAMP1-AS1, ZFYVE16, ENSG00000289317, SSBP2, RPS23, TMEM161B, TMEM161B-DT, MCTP1, FABP5P5, RIOK2, AC008883.3, FBXL17, ENSG00000286503, SLC25A46, APC,
DTWD2, TNFAIP8, ZNF608, AC011416.3, SLC27A6, CDC42SE2, ENSG00000230612, HSPA4, AC113410.4, ENSG00000288758, UBE2D2, PURA, RELL2, DELE1, HMHB1, CSF1R, RPS14, MRPL22, HAVCR2, DOCK2, STK10, HK3, GRK6, ENSG00000248996, TMED9,
ENSG00000250222, MIR4645, RIPK1, ENSG00000272277, TFAP2A, PAK1IP1, C6orf52, TMEM14C, HIVEP1, RANBP9, JARID2-AS1, DTNBP1, ENSG00000291338, LINC00240, AL121944.1, ZKSCAN4, LINC00533, ZNF311, TRIM26, TRIM39, ENSG00000288805, VWA7, BRD2, MAPK14, MTCH1,
CMTR1, KIF6, TOMM6, TRERF1, EFHC1, TRAM2, TRAM2-AS1, CILK1, KHDC1, LCA5, AL391840.3, CEP162, ENSG00000280232, MDN1, SEC63, ENSG00000272476, FOXO3, WASF1, CDC40, REV3L, TRAF3IP2-AS1, HDAC2, PEX7, HEBP2, ENSG00000215878,
CITED2, ENSG00000229017, AIG1, STX11, ZC3H12D, RAET1K, PLEKHG1, ZBTB2, IGF2R, ENSG00000270419, CEP43, Z94721.1, ENSG00000272980, Z94721.3, FAM120B, PSMG3, PSMG3-AS1, LFNG, ENSG00000273084, ACTB, AC006483.2, C1GALT1, UMAD1, ENSG00000283549, GLCCI1,
NUP42, ENSG00000278020, HIBADH, CPVL, CHN2, AC004593.2, FKBP14, AC005154.3, ENSG00000281039, LSM5, AVL9, GPR141, ENSG00000290149, DBNL, ENSG00000288746, SNHG15, GRB10, ZNF736, ENSG00000272693, RABGEF1P1, SBDS, CT66, ENSG00000279005, ELAPOR2, CROT,
TP53TG1, ENSG00000273623, ENSG00000276185, DBF4, SLC25A40, STEAP4, PEX1, TRAPPC14, POP7, ALKBH4, LRWD1, MIR5090, RINT1, IFRD1, GPR85, LSM8, ZNF800, ARF5, SMKR1, MKLN1, CYREN, AC083862.3, NUP205, TRIM24, ZC3HAV1L,
MKRN1, TRBV6-6, TPK1, SSPOP, GIMAP8, GIMAP1, GIMAP1-GIMAP5, RHEB, ENSG00000254091, DLC1, CHILL1, R3HCC1, LOC105379327, MIR6876, AC011726.3, MIR6843, ESCO2, EXTL3, INTS9, HMBOX1, LOC107986935, LEPROTL1, ENSG00000289334, TTI2, SNORD13,
RNF122, PLPBP, ANK1, IKBKB, IKBKB-DT, POLB, TCEA1, TOX, ARMC1, RDH10, RPL7, ENSG00000286113, PEX2, ENSG00000288756, IL7, ENSG00000285744, MRPS28, ZBTB10, AC009812.1, FABP5, ENSG00000254027, RMDN1, AC084346.1, CCNE2, RPL19P14,
KLF10, LOC101927245, CTHRC1, ENSG00000253582, EBAG9, EBAG9UORF, ENSG00000279766, THEM6, LNCOC1, AC108002.1, TOP1MT, GFUS, MAF1, MIR6850, RPL8, DOCK8, RANBP6, CAAP1, IFT74, PLAA, RPS11P4, APTX, DNAJA1, DNAI1, FAM219A,
RPP25L, SLC25A51, SHB, TJP2, C9orf40, ENSG00000203321, RFK, ENSG00000237072, GAS1RR, SPIN1, AL158071.4, SPTLC1, MIRLET7A1HG, ANKS6, TEX10, PALM2AKAP2, UGCG, SNX30-DT, AL513122.2, AL162424.1, NR6A1, SLC25A25, ZER1, NUP188, DOLK,
ENSG00000204055, ENSG00000289933, NUP214, PRRC2B, EGFL7, PHPT1, TMSB4X, TCEANC, GK, ENSG00000238123, ARAF, ENSG00000289890, PRICKLE3, HUWE1, RRAGB, PIN4, CENPI, ARMCX5, ARMCX5-GPRASP2, FMR1, EOLA1-DT, ABCD1, BCAP31, FUNDC2, IL9R,
MTND2P28, MTND1P23, SDF4, B3GALT6, PUSL1, MRPL20, SSU72, SSU72-AS1, CEP104, DFFB, PIK3CD, UBIAD1, PRDM2, AL031293.1, CPLANE2, CROCCP2, IFFO2, MUL1, PINK1, KIF17, HNRNPR, RHCE, MACO1, AL020996.3, AUNIP,
AL033528.2, WDTC1, WASF2, SNHG3, EPB41, PEF1, ENSG00000235790, AC114488.3, CCDC28B, LCK, AC114489.1, NCDN, KIAA0319L, MNMIP1, EVA1B, CDCA8, INPP5B, MYCBP, LINC02811, EXO5, ENSG00000238287, NFYC, ENSG00000272145, AC093151.8, ENSG00000287587,
YBX1, ENSG00000285728, C1orf50, ENSG00000283580, DMAP1, DYNLT4, ENSG00000290041, BTBD19, UROD, MMACHC, CCDC163, KLHL27, FAAH, FAF1, CDKN2C, GPX7, CPT2, MAGOH, MAGOH-DT, FAM151A, USP24, MIR4422HG, LINC02777, ENSG00000237352, NFIA,
JAK1, ENSG00000288804, LEPROT, AL513166.1, TTLL7, ZNHIT6, AL596214.1, CDC7, RPAP2, GLMN, MTF2, TMED5, CCDC18, ENSG00000223745, DR1, VAV3, ENSG00000226822, CFAP276, SARS1, KCNC4-DT, LRIF1, AL360270.3, MAGI3, TRIM33, NRAS,
WARS2, WARS2-AS1, PHGDH, RNVU1-15, LIX1L-AS1, RBM8A, ENSG00000280778, RNVU1-6, ENSG00000233396, AC239799.2, RNVU1-2, MIR6077, ENSG00000206828, LINC00869, H2BC18, SETDB1, PSMD4, THEM4, CHTOP, ENSG00000271853, AL162258.2, SLC39A1, UBE2Q1, PBXIP1, EFNA4,
EFNA4-EFNA3, SCAMP3, AL353807.2, RIT1, METTL25B, ISG20L2, HDGF, OR10T2, AIM2, UFC1, USP21, AL590714.1, RPS17P6, SLC19A2, Z99572.1, FIRRM, METTL18, GORAB, GORAB-AS1, PIGC, Z97198.1, COP1, ENSG00000236021, ENSG00000226570, RGL1,
LOC107985241, C1orf53, LOC124900414, DDX59, DDX59-AS1, KLHL12, RHEX, LINC00467, ENSG00000287033, NSL1, TATDN3, RAB3GAP2, LINC02817, DUSP10, SUSD4, STUM, IBA57, RNF187, CCSAP, EGLN1, SNORA14B, GNG4, MIR1537, ENSG00000272865, ENSG00000230813,
AHCTF1, ZNF695, LINC02897, AL355597.1, AL355303.1, TASOR2, AL596094.1, MIR3155A, MIR3155B, UPF2, MCM10, OTUD1, AL512603.2, MASTL, YME1L1, RAB18, WAC, ENSG00000254635, ZNF438, EPC1, ENSG00000233825, HNRNPF, ENSG00000224162, ENSG00000226808, DDX50,
TYSND1, SAR1A, PPA1, DDIT4-AS1, DNAJB12, P4HA1, NUDT13, SEC24C, LOC124902453, SAMD8, AC010997.5, POLR3A, LINC00856, TMEM254, ENSG00000230091, ATAD1, CFL1P1, STAMBPL1, FRAT1, MMS19, BLOC1S2, LZTS2, FBXL15, SLC68A1, TRIM8,
CNNM2, LOC107984265, TRUB1, ENSG00000288757, ABRAXAS2, SIRT3, PSMD13, LOC124906938, DEAF1, TMEM80, TALDO1, PNPLA2, CARS1, AC108448.3, PGAP2, SYT9-AS1, TRIM66, RPL27A, USP47, MICAL2, RRAS2, PSMA1, ENSG00000256206, RPS13, SERGEF,
SPTY2D1, MRGPRX2, ENSG00000255300, ACCS, SLC35C1, AC021573.1, AC090559.2, CELF1, SSRP1, SELENOH, ENSG00000254732, CYB561A3, B3GAT3, GANAB, HNRNPUL2, HNRNPUL2-BSCL2, ZBTB3, POLR2G, TMEM223, MIR6514, NXF1, ATL3, RTN3, MARK2, TRPT1,
ESRRA, CAPN1, CAPN1-AS1, NEAT1, ENSG00000278144, MASCRNA, TALAM1, KAT5, SNX32, CFL1, FIBP, FOSL1, DRAP1, C11orf68, B4GAT1, AP001107.5, RBM4B, POLD4, ENSG00000256514, C11orf24, LOC105369363, KRTAP5-9, ANAPC15, RELT, FAM168A,
MRPL48, UCP2, AP003717.4, PGM2L1, AP001372.1, ENSG00000255326, UVRAG, ENSG00000255507, THAP12, GVQW3, TSKU, MED17, SRSF8, CCDC82, JRKL, ENSG00000270423, TTC12, TTC12-DT, USP28, MPZL3, UBE4A, IFT46, DDX6, AP004609.3, BCL9L,
NLRX1, ENSG00000289553, ST3GAL4, FLI1, ZBTB44-DT, ZBTB44, ADAMTS15, ERC1, AC004803.1, ENSG00000242444, SCNN1A, NOP2, AC125494.3, CLSTN3, SLC2A14, ENSG00000256552, LOC374443, LOC101929053, DDX47, STRAP, AEBP2, LDHB, ENSG00000285854, ENSG00000278969, MED21,
MRPS35, ENSG00000256377, DDX11, DDX11-AS1, FGD4, ALG10, ALG10B, PRICKLE1, LOC100419293, ENSG00000289229, SLC38A1, SLC38A2, SLC38A2-AS1, ASB8, ENSG00000258051, SMARCD1, CERS5, SLC4A8, RPL41, MYL6B, CDK4, AVIL, MON2, RXYLT1, SRGAP1,
AC135279.4, TBC1D30, LEMD3, LOC124902953, LINC02454, CAPS2, ZDHHC17, DUSP6, GALNT4, ENSG00000270344, ATP2B1, ATP2B1-AS1, CRADD, METAP2, SLC25A3, SCYL2, DEPDC4, CHPT1, IGF1, UQCC6, TCP11L2, PRDM4, ASCL4, AC084876.1, ARPC3,
HVCN1, ERP29, RPL6, SPRING1, RNFT2, AC084291.1, ENSG00000256311, SRSF9, POP5, MLEC, CFAP251, MLXIP, KMT5A, GTF2H3, EIF2B1, ATP6V0A2, ENSG00000250091, DHX37, SLC15A4, ADGRD1, ZNF605, LOC124903064, IFT88, LOC105370103, LINC00327,
CPAP, USP12, ENSG00000230641, LNX2, ENSG00000186184, PAN3, KATNAL1, AL353648.1, HSPH1, EXOSC8, ENSG00000230710, KBTBD7, ENSG00000237263, DNAJC15, SMIM2-AS1, TSC22D1, RCBTB2, AL157813.1, ENSG00000289900, AL161421.1, EBPL, DLEU2, MIR759, PCDH9, KLF5,
KLF12, CLN5, ENSG00000283208, RBM26, SLITRK5, MIR4500HG, MIR17HG, RN7SKP9, ENSG00000285448, ENSG00000203441, ARGLU1, ENSG00000272274, AL157762.1, IRS2, LINC03082, NAXD, NAXD-AS1, PCID2, CUL4A, CHAMP1, DAD1, LRP10, AJUBA, ENSG00000258457, ENSG00000259132,
BCL2L2, DHRS4L1, SDR39U1, ENSG00000258744, ARHGAP5, ENSG00000258655, SPTSSA, BAZ1A-AS1, PNN, PNN-AS1, ENSG00000258387, SAV1, ENSG00000289866, STYX, BMP4, LOC124903317, ACTR10, JKAMP, L3HYPDH, LRRC9, PCNX4, PCNX4-DT, DHRS7, HIF1A, ENSG00000258777,
ESR2, AL161756.1, FUT8, ENSG00000276116, DCAF5, AC004817.3, ENSG00000133961, RIOX1, MIDEAS, ZNF410, ABCD4, AF111167.1, ENSG00000289340, POMT2, GSTZ1, ADCK1, FLRT2-AS1, LINC02328, ZC3H14, EFCAB11, ENSG00000259053, GOLGA5, GLRX5, SNHG10, ATG2B,
GSKIP, PAPOLA, ENSG00000260806, YY1, LINC02285, LOC124903386, AL137779.1, EIF5, ENSG00000291313, BAG5, COA8, ENSG00000256500, ATP5MJ, IGHV7-81, ENSG00000271616, EMC7, PGBD4, SLC12A6, NOP10, NUTM1, AQR, DPH6, DPH6-DT, TSLIG3B, EIF2AK4,
ANKRD63, KNL1, GCHFR, C15orf62, NDUFAF1, SPTBN5, LOC105370792, TMEM87A, GANC, LOC105370802, GALK2, AC084756.1, MAPK6, LEO1, TCF12, ENSG00000285253, TCF12-DT, BNIP2, ENSG00000259238, LACTB, PIF1, RNU5B-1, DENND4A, RAB11A, RNU6-1,
PARP6, MPI, SIN3A, AC105137.2, RCN2, CTSH, MEX3B, SNHG21, AC105339.6, TM6SF1, HDGFL3, WDR73, ENSG00000260123, MIR9-3HG, RHCG, AP3S2, ZNF774, FURIN, PRC1, CRAT37, AC106028.4, RGMA, LINS1, RHOT2, UBE2I,
AC120498.9, TSR3, GNPTG, MRPS34, TBL3, ENSG00000277602, ABCA3, ABCA17P, AMDHD2, OR1F1, LINC00921, ENSG00000290183, TIGD7, ZNF75A, LINC01569, NUDT16L1, ALG1, TXNDC11, SNX29, NPIPB2, AC010333.3, PARN, TMC5-AS1, AC008870.1, TNRC6A,
ATP2A1, ATP2A1-AS1, ZNF48, SEPTIN1, ZNF747, ENSG00000261459, FBRS, BCKDK, ENSG00000289930, N4BP1, ENSG00000289119, HEATR3, ENSG00000259843, TENT4B, LINC02168, RBL2, RPGRIP1L, FTO, ENSG00000280392, CPNE2, ENSG00000260148, ENSG00000279803, CKLF, CKLF-CMTM1, AC018557.3,
NOL3, ATP6V0D1, ATP6V0D1-DT, RNU6-1262P, ZNF23, ENSG00000247324, IST1, AC116667.2, PSMD7, PSMD7-DT, ENSG00000291051, AC099524.1, TAF1C, ENSG00000261471, COX4I1, EMC8, AC092723.4, FBXO31, ZCCHC14, ZCCHC14-DT, AC126696.1, TRAPPC2L, ENSG00000261226, ENSG00000197912, VPS9D1,
FANCA, DRC4, INPP5K, PITPNA-AS1, DPH1, SRR, TSR1, SGSM2, ZNF232-AS1, ZNF232, ZNF594-DT, DERL2, MIS12, PIMREG, DLG4, YBX2, ENSG00000224647, NLGN2, TMEM256, ENSG00000262481, TMEM102, TNFSF12, TNFSF12-TNFSF13, VAMP2, ENSG00000271002,
LINC00324, PIK3R5, AC015908.2, ENSG00000289964, ELAC2, COX10, COX10-DT, ENSG00000290056, PEMT, AC020558.1, ALKBH5, MIEF2, SLC47A1, AKAP10, AC068418.1, KSR1, SPAG5, ENSG00000227543, NEK8, ABHD15, ENSG00000263370, EFCAB5, BLMH, CPD, CRLF3,
NF1, RAD51D, ENSG00000267321, AP2B1, PIGW, MYO19, MRM1, SYNRG, AC243585.2, PSMB3, PIP4K2B, ENSG00000265460, ERBB2, PGAP3, ENSG00000265799, EIF1, ODAD4, NKIRAS2, DHX58, HSD17B1-AS1, ENSG00000267340, TMEM101, FAM171A2, ITGA2B, PLCD3,
HEXIM1, AC142472.1, MAP3K14, LRRC46, MRPL10, PHB1, SLC35B1, AC015795.1, DLX4, NME1-NME2, NME1, MBTD1, COIL, MIR142, RNVU1-34, VMP1, PTRH2, TACO1, MAP3K3, PRR29, TEX2, ENSG00000291117, PSMD12, DNAI2, KCTD2,
SLC16A5, MRPS7, GGA3, RECQL5, SAP30BP, FOXJ1, RNF157-AS1, SPHK1, USP36, CBX2, LINC01979, CCDC40, ENDOV, RNF213-AS1, BAIAP2-DT, BAIAP2, PDE6G, ARHGDIA, RAC3, FASN, NAPG, PRELID3A, PTPN2, CABLES1, RMP24,
ENSG00000278986, SIGLEC15, LOC124900406, PLEKHB2P1, RNU4-17P, TNFRSF11A, BCL2, PTGR3, TMEM259, RNU6-2, STK11, CIRBP, ADAT3, SCAMP4, TIMM13, TLE6, CACTIN, ENSG00000289254, DAPK3, SHD, UBXN6, HDGFL2, SEMA6B, MIR7-3HG, GPR108,
ZNF557, MBD3L3, ENSG00000289255, ZNF266, ENSG00000287275, ZNF121, AC011511.3, RAVER1, AC114271.1, DNM2, MIR638, MIR4748, YIPF2, TIMM29, SMARCA4, PRKCSH, ODAD3, ZNF439, ENSG00000257355, ZNF878, ZNF136, DHPS, ENSG00000285589, TRIR, JUNB,
STX10, IER2, LOC124904642, ENSG00000266913, ADGRE5, AC005785.1, AKAP8, CLEC4OP, ENSG00000288618, TPM4, C19orf44, CALR3, AC008764.5, SMIM7, ENSG00000268790, CCDC124, KCNN1, ENSG00000269145, AC005759.1, PGPEP1, SUGP2, ARMC6, SLC25A42, NR2C2AP, SUGP1,
MAU2, ZNF682, ZNF91, AC005394.1, C19orf12, ENSG00000289030, ZNF507, DPY19L3, DPY19L3-DT, PDCD5, ENSG00000290058, UBA2, LOC124904695, ZNF792, HPN, KMT2B, WDR62, THAP8, ENSG00000280023, ZNF829, ZNF568, ZNF875, AC011455.1, ENSG00000288919, AKT2,
SHKBP1, ZNF574, ENSG00000213904, PINLYP, ZNF222, ENSG00000267022, ENSG00000267144, APOC2, CLASRP, RTN2, ENSG00000279407, PPP5D1P, CALM3, AC008622.2, LOC124904731, LIG1, ZSWIM9, GRWD1, DKKL1, PTH2, MED25, AKT1S1, IL4I1, ATF5, VRK3,
ZNF473, KLKP1, CD33, ZNF175, ENSG00000289967, ZNF321P, OSCAR, GP6, HSPBP1, RPL28, ISOC2, FIZ1, ZNF865, U2AF2, ZNF548, ENSG00000269533, ZNF549, ZIK1, ZNF418, ZNF274, RPS5, MIR4754, SLC27A5, AC012313.9, SH3YL1,
ENSG00000280360, TRAPPC12, ITGB1BP1, HPCAL1, ODC1, ENSG00000257135, E2F6, NBAS, RDH14, LINC01376, MIR4757, TTC32, ENSG00000271991, WDR35, WDR35-DT, LAPTM4A, ENSG00000223734, RHOB, ENSG00000290108, MFSD2B, ADCY3, EFR3B, PPM1G, HEATR5B, GPATCH11,
SULT6B1, CEBPZOS, AC009229.3, GEMIN6, DHX57, MORN2, ZFP36L2, SOCS5, ENSG00000222005, TTC7A, MCFD2, EML6, PNPT1, VRK2, AC068193.1, SANBR, AFTPH, ENSG00000260101, ACTR2, SPRED2, PPP3R1, SNRNP27, TIA1, ATP6V1B1-AS1, EMX1,
RAB11FIP5, AC010913.1, DUSP11, WDR54, ENSG00000159239, C2orf81, INO80B, INO80B-WBP1, ENSG00000186854, ENSG00000232504, KRCC1, MGAT4A, AFF3, MAP4K4, IL18R1, ENSG00000230690, LINC01159, TGFBRAP1, ENSG00000290119, GCC2-AS1, LIMS1-AS1, CCDC138, CHCHD5, SLC20A1, ENSG00000237753,
ENSG00000234174, VMA22, IMP4, AC093787.2, R3HDM1, ZRANB3, SPOPL, ENSG00000228043, NMI, WDSUB1, RBMS1, IFIH1, DHRS9, PHOSPHO2, CFAP210, CYBRD1, ITGA6, PDK1, LOC100289479, ENSG00000289296, LNPK, IFT70A, RBM45, DNAJC10, ANKAR,
ENSG00000290089, NIF3L1, PPIL3, STRADB, TRAK2, BMPR2, AC064836.3, CCNYL1, LOC107985984, ENSG00000233143, TNS1, PNKD, NHEJ1, ASIC4, ARL4C, RAMP1, PER2, ENSG00000283635, NDUFA10, ANKMY1, DUSP28, SIRPB2, SIRPB3P, ZNF343, MAVS,
TMEM230, BTBD3, ESF1, NDUFAF5, SNRPB2, AL034428.1, RRBP1, NXT1, AL110503.1, ABHD12, ZNF337, ENSG00000226465, ENSG00000286311, MAPRE1, PXMP4, CHMP4B, ZNF341-AS1, RALY, RALY-AS1, EIF2S2, AHCY, TRPC4AP, ROMO1, NFS1, AL035420.3,
MROH8, RPN2, ZHX3, STK4-DT, SYS1, SYS1-DBNDD2, MMP9, ZMYND8, PREX1, SPATA2, PEDS1-UBE2V1, PEDS1, DPM1, MOCS3, ZFP64, AURKA, CSTF1, RTF2, MTG2, ENSG00000289537, ADRM1, AL357033.3, ENSG00000277496, MRGBP, TCFL5,
PTK6, TNFRSF6B, SAMD10, MIR99AHG, C21orf91, ATP5PF, GABPA, ENSG00000156273, GRIK1-AS3, MIS18A, CBR1, ENSG00000289001, HMGN1, GET1, AP001619.1, ABCG1, PKNOX1, SLX9, LINC01547, ADARB1, SLC19A1, C21orf58, PCNT, PRMT2, LINC00528,
ENSG00000287146, UFD1, CDC45, KLHL22, CRKL, SDF2L1, VPREB1, RSPH14, GUSBP11, ENSG00000290440, CHCHD10, DERL3, SRRD, Z95115.2, HSCB, CHEK2, THOC5, RPL36P17, TBC1D10A, SF3A1, CCDC157, MORC2-AS1, MORC2, TUG1, PATZ1,
ENSG00000213888, FBXO7, GCAT, SLC25A17, ST13, XPNPEP3, RBX1, EP300, ENSG00000235513, SREBF2, CENPM, SMDT1, TCF20, ENSG00000182057, SCUBE1-AS1, KIAA0930, SIRAL2, ENSG00000226954, BX539320.1, SYCE3, ENSG00000251322, TADA3, ARPC4, ARPC4-TTLL3, JAGN1,
CRELD1, PRRT3-AS1, TATDN2, ENSG00000272410, ENSG00000289763, TAMM41, IQSEC1, DPH3, OXNAD1, ENSG00000223791, OXSR1, SLC25A38, AC104850.2, AC009743.1, TRAK1, CCDC13, ENSG00000236409, MAP4, CDC25A, ZNF589, WDR6, USP19, C3orf62, INKA1, IFRD2,
RASSF1-AS1, NPRL2, CYB561D2, ENSG00000272104, CISH, MAPKAPK3, PARP3, RRP9, ABHD14B, PHF7, BAP1, AC097015.1, TKT, FRMD4B, FOXP1, MIR1284, MIR4795, NSUN3, DHFR2, ST3GAL6, LINC00973, TOMM70, RDUR, RMP64, NEPRO-AS1,
USF3, ZDHHC23, AC128687.2, AC092468.1, RABL3, GTF2E1, PARP14, RUVBL1, RAB7A, COL6A5, CPNE4, RYK, EPHB1, PCCB, ESYT3, CPB1, HLTF, HLTF-AS1, COMMD2, ERICH6, ERICH6-AS1, ENSG00000289409, GFM1, PDCD10, TNFSF10,
KCNMB3, ACTL6A, POLR2H, ST6GAL1, OPA1, EEF1A1P23, ENSG00000225742, TMEM44, HTT, STX18, STX18-AS1, CYTL1, FBXL5, ZBED11, ENSG00000288606, FGFBP2, ZCCHC4, TBC1D19, UGDH, TMEM33, ENSG00000249771, OCIAD2, DCUN1D4, SGCB, USP46,
USP46-DT, AC104066.4, SRD5A3, ENSG00000288695, EXOC1-AS1, SRP72, ENSG00000289393, TMPRSS11D, MOB1B, MOB1B-AS1, CXCL11, KPNA2P1, CDS1, WDFY3, WDFY3-AS2, HSD17B11, PPM1K, PPM1K-DT, CCSER1, RAP1GDS1, ENSG00000214559, ENSG00000289532, H2AZ1, CXXC4-AS1, CYP2U1,
GAR1, GAR1-DT, ENSG00000251312, CAMK2D, ENSG00000230671, GTF2IP12, ENSG00000291203, NDNF, ENSG00000250344, PGRMC2, OTUD4, NR3C2, GUCY1A1, CLCN3, ENSG00000198948, SPCS3, SPCS3-AS1, ENSG00000289149, DCTD, ING2-DT, EXOC3, ENSG00000221990, NKD2, NSUN2, SRD5A1,
RAI14, NIPBL, NIPBL-DT, CARD6, AC008875.1, ZBTB35, EMB, SETD9, AC008937.1, PDE4D, PPWD1, CENPK, TRIM23, TRAPPC13, SHLD3, NLN, SGTB, ENSG00000248884, AC010273.2, CENPH, MAP1B, HMGCR, AC008897.2, AGGF1, ENSG00000285000,
ARSB, AC026726.1, ENSG00000289462, AC123595.1, AC123595.2, CAST, ERAP1, NUDT12, TRIM36, FEM1C, COMMD10, ENSG00000271918, HSD17B4, FNIP1, ENSG00000273217, ENSG00000279584, ACSL6, ENSG00000197536, ENSG00000283782, ENSG00000279691, VDAC1, AC008608.2, PPP2CA, MIR3661, ENSG00000270177,
ENSG00000272772, XTBD1, SAR1B, SEC24A, AC034206.1, VTRNA2-1, Vault-3, SNHG4, DNAJC18, EIF4EBP3, AC005740.4, YIPF5, KCTD16, JAKMIP2, RBM22, MED7, ZBED8, SLU7, HMMR, ENSG00000253512, KCNIP1, BNIP1, ENSG00000253172, BOD1, CPLX2,
ENSG00000280139, PRR7, ENSG00000246334, DDX41, CLK4, ZNF354A, ZNF354C, HMGB3P22, LINC00847, HEIH, TUBB2B, RPP40, LYRM4-AS1, ENSG00000279368, ENSG00000288860, SLC35B3, GCNT2P1, TMEM14B, TMEM14B-DT, ENSG00000272162, NOL7, ENSG00000261071, ATXN1, ENSG00000229931, KIF13A,
MBOAT1, ENSG00000227803, GMNN, CMAHP, TRIM38, H1-3, H4C6, HMGN4, ABT1, ENSG00000287966, MIR3143, ZNF184, AL021918.5, ZSCAN16, AL358933.1, ZSCAN16-AS1, PPP1R11, HCG18, ENSG00000270604, MICA, APOM, BAG6, NEU1, PFDN6, WDR46,
DAXX, BAK1, LEMD2, NUDT3, TCP11, FGD2, TBC1D22B, TMEM217, TMEM217B, ENSG00000204110, SRF, SLC29A1, NFKBIE, AARS2, ENSG00000271857, LRRC1-DT, LRRC1, ENSG00000231441, BAG2, ENSG00000226803, PHF3, ENSG00000232422, EEF1A1, COX7A2, ENSG00000217488,
TENT5A, NT5E, ENSG00000271793, SNHG5, ORC3, RARS2, PM20D2, MAP3K7, NDUFAF4, FBXL4, CCNC, ENSG00000216378, MTRES1, Z95118.2, NT5DC1, LOC124901385, HINT3, RNF146, AHI1, AHI1-DT, LOC102723690, HIVEP2, PHACTR2, EPM2A, UST,
LOC124901426, PCMT1, LRP11-AS1, ENSG00000216621, ENSG00000220745, FBXO5, TMEM242, ENSG00000271040, SYNJ2, DYNLT1, PSMB1, EIF3B, BRAT1, AC024028.1, AC004895.1, GRID2IP, ENSG00000290835, ENSG00000233108, HDAC9, POLR1F, CDCA7L, SNX10-AS1, ENSG00000278592, AC005013.1, ENSG00000227014,
ENSG00000237004, NT5C3A, ELMO1, TRGV2, ENSG00000188185, STK17A, POLD2, MYO1G, ABCA13, LANCL2, SUMF2, ENSG00000239985, CCT6A3P, GUSB, TPST1, ENSG00000289177, GTF2IRD1P1, NSUN5, CCDC146, ENSG00000214439, ENSG00000291121, DMTF1, DMTF1-AS1, TMEM243, CCZ1P1,
ENSG00000284707, ZNF394, OR2AE1, ENSG00000289690, ENSG00000289691, UFSP1, SH2B2, ATXN7L1, AC004917.1, PNPLA8, LOC128031837, ENSG00000288640, ING3, LRRC4, TNPO3, TPI1P2, ENSG00000241102, NRF1, AC078846.1, COPG2, AC234644.2, RPS17P12, RNU6-1272P, IFT56, TBXAS1,
TRBV11-2, TRBV12-2, TRBV27, EPHA1-AS1, ZNF786, ZNF767P, LOC728743, KMT2C, PAXIP1, PAXIP1-DT, HTR5A, DNAJB6, ZNF596, ENSG00000223508, AC004908.2, GS1-24F4.2, XKR5, MIR124-1HG, VPS37A, CNOT7, BMP1, SORBS3, CCAR2, LOC105379321, RHOBTB2-AS1,
ADAM28, PPP2R2A, EPHX2, EXTL3-AS1, BRF2, EIF4EBP1, GOLGA7, GINS4, AP3M2, AC103724.3, VDAC3, SMIM19, SPIDR, ENSG00000289275, LYPLA1, BPNT2, TOX-DT, ENSG00000272192, SGK3, ARFGEF1, ARFGEF1-DT, RPS20P20, PKIA, RPS5P5, ENSG00000290914,
ENSG00000253549, RPSAP74, TMEM64, VIRMA, VIRMA-DT, MTERF3, VPS13B, VPS13B-DT, ENSG00000253633, AZIN1, ENSG00000289653, ATP6V1C1, AP003550.1, SLC25A32, DCAF13, ENSG00000253477, LRP12, ENSG00000251003, DSCC1, ENSG00000250727, LOC105375743, SQLE, SQLE-DT, MIR1204, ENSG00000278324,
ZNF696, ENSG00000272172, RHPN1, RHPN1-AS1, EEF1D, TIGD5, GPAA1, CATSPERQ, ENSG00000271698, CPSF1, AC233992.3, C8orf82, COMMD5, AL158832.1, PLGRKT, ERMP1, DENND4C, RPS6, B4GALT1, B4GALT1-AS1, AQP3, CCDC107, RMRP, ARHGEF39, RNF38,
ZCCHC7, LOC105376034, EXOSC3, PABIR1, FXN, ENSG00000285130, SMC5, ENSG00000268364, PSAT1, HNRNPK, RMI1, ISCA1, TUT7, ENSG00000288903, CTSL, ENSG00000287750, FGD3, PTPDC1, ZNF169, LINC02603, AOPEP, AL157936.1, RNU6-1160P, AL133477.2, ZNF510,
AL499604.1, TRMO, NANS, SLC44A1, FSD1L, TMEM38B, ELP1, ABITRAM, DNAJC25, DNAJC25-GNG10, LRRC37A5P, SLC31A2, AL138895.1, ATP6V1G1, FBXW2, B3GALT9, ZBTB26, ZBTB43, RALGPS1, ZNF79, ENSG00000234771, MIR199B, TRUB2, COQ4, SLC27A4,
URM1, GLE1, DYNC2I2, SET, KYAT1, LOC124900275, FUBP3, AIF1L, NTNG2, MED22, RPL7A, CAMSAP1, ENSG00000238058, TUBB4B, MIR7114, DPH7, ENSG00000169084, ZBED1, GEMIN8, MOSPD2, FANCB, LOC101928389, PPEF1, PHKA2, ENSG00000286724,
PRDX4, RNU7-7P, USP9X, CASK, ZNF674-AS1, ZNF674, CDK16, USP11, TBC1D25, PRAF2, GSPT2, LAS1L, OPHN1, ENSG00000277577, ENSG00000291306, XIST, ENSG00000278039, UPRT, ITM2A, BRWD3, LOC124905202, FAM199X, TMEM164, DOCK11, FIRRE,
STK26, RAP2C, RAP2C-AS1, ZNF449, ZNF75D, INTS6L, INTS6L-AS1, FMR1-AS1, ENSG00000274086, ENSG00000232725, RPL10, AC245140.2, GDI1, INTS11, CPTP, CCNL2, MRPL20-AS1, CDK11A, ENSG00000227775, LOC124903824, MORN1, RER1, TPRG1L, AL513320.1, GFOD3P,
SMIM1, LRRC47, C1orf174, LINC01134, ICMT, ICMT-DT, KLHL21, PHF13, UBE4B, KIF1B, DFFA, DISP3, MAD2L2, AGTRAP, KIAA2013, DHRS3, ENSG00000288927, ENSG00000235084, ENSG00000237301, ZBTB17, SZRD1, RNU1-1, AL137802.2, CROCC, MIR3972,
PADI4, UBR4, EMC1-AS1, TMCO4, ENSG00000285752, ZBTB40, E2F2, ELOA-AS1, LYPLA2, GALE, STPG1, NIPAL3, CLIC4, SYF2, AL031432.4, MIR1976, GPN2, SESN2, MECR, ZCCHC17, PTP4A2, LOC128031832, EIF3I, TMEM234, BSDC1,
NHSL3, RNF19B, TMEM35B, ENSG00000284773, C1orf216, CLSPN, AGO1, MRPS15, SNIP1, YRDC, C1orf122, AKIRIN1, PPIE, GTF2F2P2, ENSG00000233118, SCMH1-DT, ERMAP, SVBP, EBNA1BP2, CFAP57, MIR6733, MED8, SZT2, HYI, HYI-AS1,
ST3GAL3, ENSG00000236200, TMEM53, ARMH1, HECTD3, HPDL, NASP, ENSG00000289407, MOB3C, ATPAF1, ENSG00000290102, CC2D1B, AL513218.2, ORC1, PRPF38A, IFT25, LRRC42, ACOT11, ENSG00000228121, DOCK7, DOCK7-DT, ROR1-AS1, RAVER2, AK4, DNAI4
